# Familial peripheral male-limited precocious puberty

Organism: Homo sapiens
Source: Orphanet rare diseases and associated genes

Familial male limited precocious puberty (FMPP) is a gonadotropin-independent familial form of male-limited precocious puberty, generally presenting between 2-5 years of age as accelerated growth, early development of secondary sexual characteristics and reduced adult height.

Associated genes (1):
- LHCGR (luteinizing hormone/choriogonadotropin receptor): disease-causing germline mutation(s)

Identifier: ORPHA:3000
Parent terms: is a Rare peripheral precocious puberty
